Organism: Homo sapiens
Source: Enrichr library Rummagene signatures
Set type: gene sets mined from supplementary tables of open-access papers
Resource: https://rummagene.com/

Labelled up (14):
- LFNG (LFNG O-fucosylpeptide 3-beta-N-acetylglucosaminyltransferase)
- CAPN2 (calpain 2)
- AQP3 (aquaporin 3 (Gill blood group))
- SOX9 (SRY-box transcription factor 9)
- LIF (LIF interleukin 6 family cytokine)
- DCBLD2 (discoidin, CUB and LCCL domain containing 2)
- TNFAIP3 (TNF alpha induced protein 3)
- NRP2 (neuropilin 2)
- LAMC2 (laminin subunit gamma 2)
- BMPR1B (bone morphogenetic protein receptor type 1B)
- IGFBP5 (insulin like growth factor binding protein 5)
- TXNIP (thioredoxin interacting protein)
- ABLIM1 (actin binding LIM protein 1)
- LTBP2 (latent transforming growth factor beta binding protein 2)

Set: PMC9533694-MOL2-16-3410-s006.xlsx-CircRNA Up mRNA Up Hallmarks-Genes
Study: PMC9533694
